dorsal aorta morphogenesis
Sus scrofa, Gene Ontology annotations

The process in which the anatomical structures of the dorsal aorta are generated and organized. The dorsal aorta is a blood vessel in a single-pass circulatory system that carries oxygenated blood from the gills to the rest of the body. In a single-pass circulatory system blood passes once through the heart to supply the body once.

Identifier: GO:0035912
Parent terms: is a aorta morphogenesis; part of dorsal aorta development
Aspect: biological process
Evidence codes: IEA electronic annotation

Genes annotated directly (3):
- DLL4 (delta like canonical Notch ligand 4): involved in, IEA
- ENG (endoglin): involved in, IEA
- HEY2 (hes related family bHLH transcription factor with YRPW motif 2): involved in, IEA
